Organism: Gallus gallus
Source: Gene Ontology annotations
Aspect: molecular function
Evidence codes: IEA electronic annotation

Genes annotated directly (1):
- SUCLG1: enables, IEA

Further genes annotated to more specific terms (2):
SUCLG2, SUCLA2

GO term: succinate-CoA ligase activity
Catalysis of the reaction: succinate + CoA + nucleotide triphosphate = nucleotide diphosphate + phosphate + succinyl-CoA.
Identifier: GO:0004774
Parent terms: is a CoA-ligase activity
Child terms with annotated genes: succinate-CoA ligase (ADP-forming) activity (3); succinate-CoA ligase (GDP-forming) activity (2)
